TNFRSF13B (Homo sapiens): relations recorded in curated interaction databases

TNFRSF13B interacts with C1QBP (IntAct/BioGRID) [PMID 28514442, 33961781]; CAMLG (IntAct/BioGRID/HPRD) [PMID 9311921, 10880535, 20676093]; CD70 (IntAct/BioGRID) [PMID 28514442, 33961781]; CHCHD2P9 (IntAct) [PMID 28514442]; CHTOP (IntAct/BioGRID) [PMID 28514442, 33961781]; CYBA (BioGRID) [PMID 33961781]; DCAF10 (BioGRID) [PMID 33961781]; DDX50 (IntAct/BioGRID) [PMID 28514442, 33961781]; EHD4 (IntAct/BioGRID) [PMID 28514442]; FIZ1 (IntAct/BioGRID) [PMID 28514442, 33961781]; GPRC5C (BioGRID) [PMID 33961781]; IRAK1 (IntAct/BioGRID) [PMID 20676093]; IRAK4 (IntAct/BioGRID) [PMID 20676093]; LAS1L (BioGRID) [PMID 33961781]; LBR (BioGRID) [PMID 33961781]; LUC7L (BioGRID) [PMID 33961781]; MAGED2 (BioGRID) [PMID 33961781]; MRPL44 (IntAct/BioGRID) [PMID 28514442, 33961781]; MYD88 (IntAct/BioGRID) [PMID 20676093]; NMRAL1 (BioGRID) [PMID 31796584]; NOM1 (BioGRID) [PMID 33961781]; PRKN (BioGRID) [PMID 35256949]; RBM23 (IntAct/BioGRID) [PMID 28514442, 33961781]; RBM26 (IntAct/BioGRID) [PMID 28514442, 33961781]; RBM27 (IntAct/BioGRID) [PMID 28514442, 33961781].
TNFRSF13B interacts with RNF166 (IntAct/BioGRID) [PMID 28514442, 33961781]; RRP1 (IntAct/BioGRID) [PMID 28514442, 33961781]; RRP12 (IntAct/BioGRID) [PMID 28514442]; SENP3 (IntAct/BioGRID) [PMID 28514442, 33961781]; SGTA (IntAct/BioGRID) [PMID 25416956, 25910212, 32296183]; SMPX (BioGRID) [PMID 28514442]; TEX10 (IntAct/BioGRID) [PMID 28514442, 33961781]; THRAP3 (IntAct/BioGRID) [PMID 28514442]; TNFRSF10B (IntAct/BioGRID) [PMID 28514442, 33961781]; TNFSF13 (BIND/IntAct/DIP/BioGRID/HPRD) [PMID 10956646, 15542592]; TNFSF13B (BIND/IntAct/DIP/BioGRID/HPRD) [PMID 10801128, 10880535, 10956646, 16007086, 23493554]; TRAF2 (IntAct/BioGRID/HPRD) [PMID 10880535, 20184394, 20676093]; TRAF3 (BioGRID) [PMID 12471121]; TRAF5 (IntAct/BioGRID/HPRD) [PMID 10880535, 20676093]; TRAF6 (IntAct/BioGRID/HPRD) [PMID 10880535, 20676093]; TRPM3 (BioGRID) [PMID 33961781]; TYK2 (IntAct/BioGRID) [PMID 28514442, 33961781]; XPO5 (BioGRID) [PMID 33961781]; ZFP91 (IntAct/BioGRID) [PMID 28514442, 33961781]; ZNF579 (IntAct/BioGRID) [PMID 28514442, 33961781]; ZNF638 (IntAct/BioGRID) [PMID 28514442, 33961781]; ZNF646 (IntAct/BioGRID) [PMID 28514442, 33961781].